# glutathione transmembrane transporter activity

Organism: Canis lupus familiaris
Source: Gene Ontology annotations
Aspect: molecular function
Evidence codes: IBA biological aspect of ancestor; IEA electronic annotation

Enables the transfer of glutathione, the tripeptide glutamylcysteinylglycine, from one side of a membrane to the other.

Genes annotated directly (4):
- ABCC1 (ATP binding cassette subfamily C member 1): enables, IBA; IEA
- ABCC5 (ATP binding cassette subfamily C member 5): enables, IEA
- GJA1 (gap junction protein alpha 1): enables, IEA
- SLC25A40 (solute carrier family 25 member 40): enables, IEA

Identifier: GO:0034634
Parent terms: is a tripeptide transmembrane transporter activity; is a modified amino acid transmembrane transporter activity; is a sulfur compound transmembrane transporter activity
